increased duration of Rad51 focus presence during meiotic cell cycle
Schizosaccharomyces pombe, PomBase single-locus phenotype annotations

A cell phenotype in which sites at which the protein Rad51 accumulates remain present for longer than normal during the meiotic cell cycle. Normally, Rad51 foci form during prophase I but disappear before metaphase I.

Identifier: FYPO:0006419
Synonyms: prolonged Rad51 focus presence during meiotic cell cycle
Parent terms: is a abnormal cellular physical quality phenotype

Genes whose perturbation gives this phenotype (1):
- skp1 (SCF ubiquitin ligase complex subunit Skp1): skp1-A7 (amino_acid_mutation, Not assayed or wild type, microscopy) PMID:22292001
